Set: enoyl-CoA hydratase activity (GO:0004300)
Species: Caenorhabditis elegans
Database: WormEnrichr library Coexpression Predicted GO Molecular Function 2018
Set type: genes predicted for the term from their co-expression with genes already linked to it

Genes (200):
aat-4, aat-6, abce-1, abhd-3.1, abhd-3.2, AC3.5, acaa-2, acl-7, aco-1, aco-2, acox-1.1, acox-1.2, acox-1.4, acox-1.5, acox-1.6, adk-1, ads-1, alh-1, alh-12, alh-3, alh-4, alh-6, alh-9, alkb-1, amt-4,
anmt-2, aprt-1, apy-1, aqp-8, asb-2, asg-2, asp-13, asp-2, atad-3, B0250.5, bca-2, best-14, bpnt-1, C05C8.7, C14H10.3, C17C3.1, C45E5.1, cept-1, cest-2.2, cht-4, coq-8, cpr-4, cpr-5, cpr-8, cpt-2,
cpz-1, cpz-2, cri-3, csq-1, ctl-1, ctl-2, ctsa-1.1, ctsa-2, ctsa-3.1, cyn-1, cyn-6, cyp-35A2, daf-22, daf-31, dhcr-24, dhgd-1, dhod-1, dhrs-4, dhs-3, dnpp-1, dpm-1, dpyd-1, drd-1, ech-8, eelo-2,
eif-3.H, elo-2, elo-5, elo-6, eppl-1, erfa-1, etfa-1, exc-15, F09E5.3, F32H5.1, F56F10.1, fard-1, fars-1, fars-3, fce-1, gba-1, gba-4, gcp-2.1, gcst-1, ges-1, gldc-1, glt-1, gly-5, gly-8, gob-1,
got-1.2, gsnl-1, gst-36, gstk-1, gta-1, haao-1, hach-1, haf-4, haf-6, haf-9, hex-2, hpd-1, hpo-8, hprt-1, hrg-4, hrg-7, hsd-3, inx-15, inx-16, ipgm-1, ivd-1, K02G10.5, K12H4.7, kat-1, kmo-1,
lipl-5, M04B2.4, maoc-1, mcat-1, mct-3, mdh-1, mpc-1, mppa-1, mppb-1, mrp-3, mrpl-11, mrpl-16, mrpl-39, mtrr-1, mtss-1, nas-37, nduf-9, ndus-8, nhx-2, nuo-5, oatr-1, pars-1, pcp-2, pcp-3, pcp-4,
pgk-1, pgp-3, phy-2, pmt-2, R07E3.1, R09F10.1, rhr-1, sdha-1, set-27, slc-25A10, slc-36.2, smd-1, sod-2, spg-7, spl-1, srf-3, sucl-2, suox-1, T02G5.7, T10F2.2, T16G12.1, tba-4, tdo-2, tnt-2, tpi-1,
tufm-1, tufm-2, ucr-1, ugt-12, ugt-16, ugt-17, ugt-21, ugt-22, ugt-48, ugt-58, ugt-6, ugt-62, ugt-7, vha-11, vha-4, vha-6, wah-1, Y39G8B.1, Y53F4B.39, Y71G12B.17, Y7A5A.1, zip-3, zipt-13, zipt-2.1, ZK550.6
